# ARFGEF2

Organism: Homo sapiens
Source: Enrichr library BioPlex 2017
Set type: proteins that physically interact with the named protein or belong to its complex
Resource: http://bioplex.hms.harvard.edu/

Genes (16):
LAMP3, EDNRB, ICAM1, SIGLECL1, CD79B, TMEM9B, CSGALNACT1, GYPB, CD244, FAM131B, VASN, PDCD1, SDF4, HLA-B, MRAP2, MADCAM1
